NCIH1623
Homo sapiens, Harmonizome dataset CCLE Cell Line Gene CNV Profiles

disease: adenocarcinoma; non-small cell lung cancer (lung primary) (Cell Line Ontology, CLO_0008005)

Set type: cell line
Association: gene-cell line associations by copy number variation of gene across cell lines
Measurement: copy number variation by microarray

High copy number (1444):
CTNNA2 ARMH3 GJA5 DUSP6 S100A8 S100A12 TARP SLC24A4 LILRB3 GJA8 GPHRB KDM5A BCL9 ACP6 EFL1 LCE4A KPLCE LCE1F LCE2A LCE2D LCE3A KPRP LCE2B LCE2C SPRR2G
SPRR2C LORICRIN LELP1 SPRR4 SPRR1A PRR9 SPRR3 SPRR1B LCE6A SMCP IVL LCE1B LCE1A LCE1C POLR2M MYZAP GCOM1 BCDIN3D-AS1 BCDIN3D KCNH3 MCRS1 FAM186B PRPF40B NCKAP5L LOC100335030
LCE5A CRCT1 LCE3E LCE3D CRNN LOC283332 FAIM2 SPRR2F PGLYRP3 PGLYRP4 LARP4 SPRR2D SPRR2A FLG FLG2 LILRA6 SCN8A FIGNL2 ANKRD33 TAMALIN ATG101 ACVR1B NR4A1 ACVRL1 KRT80
LINC02874 SLC35F2 TMBIM6 AAGAB SMAD3 TUBA1C TUBA1A SPATS2 TUBA1B DNAJC22 TROAP C1QL4 MARCO EN1 TXNRD1 LINC00592 TRIM36 PRSS46P LBX2 PCGF1 TLX2 LBX2-AS1 STAMBP C2orf78 DUSP11
ACTG2 TPRKB DGUOK MTHFD2 TET3 WBP1 DQX1 MOGS TTC31 CCDC142 MRPL53 HK2 MOB1A BOLA3-DT BOLA3 DOK1 AUP1 LOXL3 HTRA2 INO80B-WBP1 C2orf81 WDR54 INO80B RTKN SEMA4F
M1AP POLE4 SMARCD1 ASIC1 AQP2 AQP6 AQP5 CERS5 COX14 GPD1 RACGAP1 EGR4 TMPRSS12 MIR1293 LIMA1 FAM186A ATF1 DIP2B SPRR2E SPRR2B TACR1 RPTN TCHHL1 S100A11 TCHH
HRNR FCGR1A H3C13 H2BC20P S100A9 S100A10 C2CD4D THEM5 THEM4 LOC100132111 LINGO4 RORC PRPH LMBR1L DHH RHEBL1 KMT2D CACNB3 DBI C2orf76 C1QL2 STEAP3 ACTR3 LETMD1 HIGD1C
SLC11A2 KRT73 KRT7 AP5Z1 MIR4656 KRT81 KRT86 FOXK1 KRT2 RAB11FIP5 SLC4A5 DCTN1 DCTN1-AS1 MIR5000 MIR4782 SLC35F5 COXFA4 CCT7 SMYD5 NOTO PRADC1 FBXO41 CHRNB2 ADAR ALMS1
TMT1A MIR554 TUFT1 CGN MTMR11 SF3B4 TDRKH RIIAD1 OAZ3 MRPL9 SHE UBE2Q1 LTAP1 HAX1 AQP10 ATP8B2 CFAP141 UBAP2L TPM3 MIR190B TMEM37 SCTR DNAAF10 PNO1 PSMG3
TFAMP1 PSMG3-AS1 IL6R NAT8 LOC654342 FMNL3 FKBP11 RND1 DRC2 PRKAG1 WNT1 WNT10B DDX23 DDN ARF3 MIR4701 ADCY6 SPMIP11 CELF3 SNX27 ZDHHC4 INTS15 ZNF853 ZNF12 CELA1
GALNT6 ICA1 GRID2IP FAM220A RAC1 KDELR2 TAF1B CYTH3 PHF14 DAGLB DAZAP2 BIN2 CSRNP2 POU6F1 SMAGP TFCP2 PDIA6 SLC4A8 KRT72 KRT74 KRT82 KRT71 ATP6V1C2 EMX1 SPR
UNC13C KRT79 KRT78 KRT3 KRT1 KRT76 KRT4 KRT77 NOL10 KRT75 PMS2CL EVA1A S100A7P3 S100A7A BMP10 ARHGAP25 MEIS1-AS3 MIR4778 PROKR1 TMEM106B SCIN KCNN3 S100A7 ARL4A CDC42SE1
C1orf56 MLLT11 TIPE2 SEMA6C LYSMD1 GABPB2 SETDB1 SELENBP1 S100A6 OTUD7B CYP26B1 PSMB4 NFU1 LOC100133920 SNORA36C GFPT1 TDRD10 TNFAIP8L2-SCNM1 SCNM1 RPS27 DENND4B SLC39A1 RAB13 JTB CRTC2
CREB3L4 SLC27A3 GATAD2B ILF2 NPR1 SNAPIN MIOS RPA3 UMAD1 CHTOP S100A13 S100A14 S100A16 S100A1 NT5C1B RDH14 NT5C1B-RDH14 KIR2DS4 MIR4261 CNRIP1 PLEK PPP3R1 C1D FBXO48 MRM2
NUDT1 SNX8 INTS1 MAFK TMEM184A POGZ S100A5 ETAA1 MICALL2 ELFN1 MIR4655 CHST12 EIF3B PLEKHO1 ANP32E MAD1L1 FCGR1CP SNRNP27 GLCCI1 KCNF1 CYS1 KLF11 ODC1 SNORA80B PER3P1
ZNF638 DYSF PRPF3 CIART C1orf54 CA14 APH1A AIMP2 EIF2AK1 USP42 CIMIP5 SLC66A3 FLJ33534 RADIL PAPOLB CARD11 RNF216P1 MMD2 RBAKDN RBAK RBAK-RBAKDN KRT6B KRT6A KRT5 SFXN5
KRT84 CSMD3 MSGN1 KCNS3 OCM SLC29A4 GKN2 CERS2 ANXA9 BNIPL MINDY1 PRUNE1 PDHB H2BC21 H2AC21 H2AC20 MIR3126 ANTXR1 VPS72 TMOD4 PSMD4 RFX5 ZNF687 PI4KB PIP5K1A
TRMT61B C1GALT1 NUP210L TGFA INTS3 LOC644838 MXD1 ASPRV1 S100A4 S100A3 S100A2 ANKRD53 CD207 OR7E91P TEX261 CLEC4F FIGLA ATP6V1B1 DNAJC15 AK5 RNF216-IT1 VAX2 TNRC18 MIR339 RNF216
THSD7A RRM2 NAT8B CCNT1 SNORA2B SNORA2C KANSL2 SNORA2A MIR1291 VPS45 AAK1 AMZ1 BRAT1 TTYH3 MIR4429 MIR4648 LFNG NXPH1 GRHL1 EHD3 XDH PPP1CB SPDYA OSR1 MIR4757
KRT83 MRPS21 GGT8P FLJ44511 PDGFA PXK KRT6C ZNF815P ACTB FSCN1 MIR589 FBXL18 LOC645949 GEN1 RAD51AP2 SMC6 VSNL1 WIPI2 MYADML GMCL1 LOC100506274 GRASLND CMPK2 RSAD2 RNF144A
SV2A BOLA1 CTSK NLRC4 YIPF4 SLC30A6 GKN1 PMS2 FOSL2 LOC442497 FOXL3-OT1 FAM20C COL28A1 FBXO11 KIR3DL2 ZFAND2A UNCX LALBA OR8S1 STON1 FOXN2 PPP1R21 VWDE MIR4765 GPR146
GPER1 CPSF3 ITGB1BP1 IAH1 PAIP2B MPHOSPH10 DNMT3A LOC100131257 CDC42EP3 CAPN13 PLB1 YWHAQ GCFC2 CAPN14 LINC00954 GALNT14 TTC32 LHCGR CYP1B1 LOC100505716 MSH6 DPY30 MOS HPCAL1 GET4
ADAP1 SUN1 PRKAR1B DNAAF5 ECM1 FALEC MIR1301 PCARE ATL2 ANP32D LYLDT1 HJV APLF SNAR-H SPAST GNA12 REG3G REG1B TSLIG3A CALM2 LOC100271832 LINC01118 LINC01119 MCFD2 TTC7A
ANXA4 CTSS HORMAD1 ADD2 PCYOX1 SNRPG TIMCC TIA1 LINC00309 LINC00299 LRRTM1 TTC27 SERTAD2 LOC339807 ADAM17 RPS20 SNORD54 DTNB TMEM247 ATP6V1E2 CRIPT RHOQ PIGF SRD5A2 LOC100288911
LINC01115 TMEM18 ALKAL2 ACP1 SLC16A7 CDKL4 LINC01304 LRPPRC IQCE E2F6 FAM110C FGF14 APOB FAM95A ANKRD20A8P TARS2 RPRD2 CYP1B1-AS1 LINC01121 MIR548AD SILC1 POMC SH3YL1 LINC00487 PDZK1
LAPTM4A ID2 GTF2A1L SLC35F6 CENPA MCL1 ADAMTSL4 MIR4257 PCBP1 STON1-GTF2A1L ENSA GOLPH3L PCBP1-AS1 ACTR2 SLC1A4 LOC400958 CEP68 CLIP4 RBM8A NUDT17 GNRHR2 POLR3C TMEM17 TOGARAM2 HNRNPLL
TXNIP KLHL29 CHLSN LOC400940 GEMIN6 STPG4 LOC375196 MORN2 DHX57 ARHGEF33 PEX11B SOS1 FAM228A EIF2B4 GTF3C2-AS1 PIAS3 ANKRD35 RASGRP3 PREPL UGP2 PPM1B SLC3A1 EPCAM MIR559 KCNK12
MIR4263 BABAM2-AS1 VPS54 DBIL5P2 MDH1 CCDC121 LOC100132215 OTX1 LGALSL MIR4434 AFTPH SIX3 SIX2 LOC728819 ZNF641 DYNC2LI1 ABCG5 PLEKHH2 BSND TMEM61 MIR4426 PCSK9 CIB4 CIMIP2C KCNK3
H1-7 DDAH1 PARS2 PXDN PDIA3P1 CHD1L RBKS MRPL33 REG1A ASXL2 WDPCP CD160 ALMS1P1 LOC388942 FSHR GPATCH11 STRN FEZ2 HEATR5B VIT EPAS1 LINC02898 OTOF LCE1E MSH2
GPHRA TRIM54 MPV17 SLC30A3 UCN DNAJC5G SOCS5 SPATA31H1 ZNF512 PRR30 PREB ABHD1 CGREF1 TCF23 ATAD2B CEBPZ SULT6B1 CEBPZOS NTSR2 GDF7 LDAH RHOB EIF2AK2 GREB1 MIR4262
MAP4K3 TP53I3 FKBP1B SF3B6 WDCP MFSD2B UBXN2A LRIG3 LINC01249 MIR4264 SOX11 OST4 AGBL5 TMEM214 MAPRE3 LRATD1 C2orf42 SRBD1 CYP2W1 COX19 ALLC ITSN2 RAB1A PFN4 FAM228B
MYT1L-AS1 KCNG3 SLC5A6 ATRAID SPRED2 POLR3GL ANKRD34A LIX1L EMILIN1 KHK ITGA10 GTF3C2 RNASEH1-DT RPS7 COLEC11 LINC00486 SUPT7L PRSS45P GPN1 LYN KRT85 SLC4A1AP ABCG8 CCDC184 OR10AD1
KIF3C TPO PRKAB2 LINC00624 FMO5 TTC22 CCZ1 SLC8A1 REG1CP REG3A PPIAL4E LINC00570 KIR2DL1 ROCK2 PRKD3 NDUFAF7 RNASEH1 ADI1 QPCT TRAPPC12 CAD SNORD92 MEIS1 DPYSL5 MIR3125
LOC728730 KIDINS220 CENPO PTRHD1 LINC01816 CAMKMT CRIM1 PCED1B-AS1 PCED1B UGT2B17 LBH RMDN2 EXOC6B FAM161A CCT4 MIR5192 B3GNT2 EHBP1 MYT1L ZNF890P PLAG1 YPEL5 SELENOI DRC1 SNX17
KRTCAP3 FNDC4 NRBP1 GCKR IFT172 BCYRN1 LOC1720 MIR4698 PRKCE ASB8 PFKM MTA3 HAAO OXER1 MCEE ASAP2 ADCY3 RAB10 HADHA DNAJC27 EFR3B TMEM178A LOC728989 PKDCC THUMPD2
SNORD53 SYNGR4 KDELR1 BABAM2 HS1BP3 KDM3A LPIN1 TRIB2 ACTR3BP2 LOC100506474 CHMP3 FAM133DP COMMD1 CYTH2 LOC90784 LMTK3 ERLEC1 VRK2 CHAC2 NTN5 DBP CA11 SPHK2 RPL18 SPACA4
SACK1E MIR4779 MRPL35 BCAT2 FUT2BP SNORD94 NCOA1 DHCR24 GXYLT1 HADHB ADGRF3 ZNF513 FTH1P3 PPM1G SPMIP9 EIF2AK3 MRPL19 LIN7B C19orf73 SLC38A4 NTF4 CGB8 CGB5 CGB7 CGB1
CGB2 SNAR-G1 SNAR-G2 PTCD3 CD8A CD8B MIR558 FOXI3 GAREM2 DNAJC27-AS1 PEX13 SDC1 BCL11A NAGK XPO1 MBOAT2 HYDIN2 KCNJ14 GRWD1 GRIN2D LOC645166 EMP3 CABP5 PLA2G4C TMEM143
ODAD1 ZNF114 CARD8-AS1 LIG1 RNF103 NUCB1 THNSL2 SNAR-C3 SNAR-C4 SNAR-A2 SNAR-A12 SNAR-C5 SNAR-C1 SNAR-C2 SNAR-A1 SNAR-A13 FTL BAX DHDH RNF115 TPRX1 CRX SULT2A1 SLC8A1-AS1 HSD17B14
MIR3682 GPR75 PSME4 GPR75-ASB3 ASB3 DEMA1 LOC339803 SANBR RASIP1 MAMSTR HRC FUT1 TRPM4 IZUMO1 PPFIA3 FGF21 IMMT KIF21A COX7A2L MIR217 MIR216A EFEMP1 FUT2 SLC2A13 MATN3
LINC00938 FANCL PLEKHA8P1 AMIGO2 MIR4432 RPS27A NTS MTIF2 PRORSD1P ZCRB1 CGB3 LHB RUVBL2 GYS1 SNORA70B RPIA ANKRD36BP2 MIR4436A CLHC1 SNRNP70 CYRIA KCNA7 FUNDC2P2 TRABD2A SUCLG1
DNAH6 DBX2 RACGAP1P1 CAMP MIR4443 PUS10 REL-DT REL PAPOLG CFAP36 PPP4R3B PUM2 POLR1A TGOLN2 SLC38A1 SCAF11 LINC01122 SENP1 TMEM106C PPHLN1 ELSPBP1 PRICKLE1 CARD8 CCDC85A NBPF11
LTBP1 EML4 SMYD1 FABP1 KRCC1 MIR4780 BSPH1 LRRK2 SELENOW EHD2 REDIC1 PLEKHA4 ABCD2 PPP1R15A SPINK8 NME6 ST3GAL5 MIR4324 AHSA2P REEP1 CDC25A MIR216B RTN4 YAF2 PNPT1
SLC38A2 ALX1 PDZRN4 MIR3190 MIR3191 TMSB10 ZNF589 ARID2 ANAPC1P1 TSPYL6 COL2A1 WDR43 MEIS3 DHX34 SLC48A1 BICRA RPAP3 C5AR2 C5AR1 BBC3 ENDOU CCDC9 INAFM1 HDAC7 RAPGEF3
TULP2 LCLAT1 USP40 CD37 DKKL1 TEAD2 RASSF9 USP34 SIGLEC16 ELMOD3 CAPG KLK5 KLK6 KLK7 ANO6 KLK4 NAPSA KCNC3 MSL3B HJURP SH2D6 RETSAT NBPF14 VAMP8 NBPF15
UGT1A1 LOC100286922 NELL2 TSPAN19 LRRIQ1 SNAR-D SNAR-B2 SNAR-B1 KCMF1 RLIG1 B3GALT1 ZC3H11D SIGLEC11 RPL23AP32 CEP290 TMTC3 TCF7L1 KITLG ZNF473 VDR TWF1 IRAK4 PUS7L ATOH8 LOC284950
GPR32 MYBPC2 LRRC4B ASPDH JOSD2 SYT3 NR1H2 POLD1 SPIB EMC10 GARIN5A SNAR-F C19orf81 SNORD88C TMEM277P SNORD88A SNORD88B ACP4 C19orf48P KLK1 MYH14 IZUMO2 BIRC6 ADAMTS20 GNLY
SLC6A16 SFTPB KLK8 KLK9 KLK12 KLK10 KLK11 CTU1 PELI1 VAMP5 TMEM150A C2orf68 RNF181 USP39 EIPR1 KLK3 KLKP1 KLK2 NAPSB ARHGAP35 TMEM160 MAT2A LOC100630918 GGCX SLC6A15
SIGLEC17P SIGLEC7 CD33 SIGLECL1 EMP1 CIMIP6 DNAJB3P UGT1A3 KPTN ZNF541 CLEC11A SHANK1 FLT3LG SLC17A7 GFY PIH1D1 KASH5 ALDH16A1 PTH2 EML6 ARNT ZC3H4 SAE1 KLK14 KLK13
NPAS1 LOC728084 SIGLEC8 MIR4749 PNKP ZNF473CR SIGLEC9 IGLON5 TMEM117 CIMAP2 LOC388692 SNTG2 NBAS UGT1A9 UGT1A4 UGT1A5 UGT1A6 UGT1A7 UGT1A10 SLC8A2 MKRN9P NAPA-AS1 NAPA MIR150 SNORD32A
SNORD34 SNORD33 RPL13A RPS11 SNORD35A SNORD35B RRAS PRRG2 PRR12 AP2S1 CCZ1B SNAR-E LINC01126 ZFP36L2 CLDND2 C19orf84 VSIG10L ETFB NKG7 LIM2 VRK3 SIGLEC10 LOC100129083 PTOV1-AS1 MED25
FUZ PTOV1 CERS6 SCN7A CEACAM18 UGT1A8 DDX1 MIR4774 MIR125A MIR99B MIRLET7E SPACA6 XIRP2 ALG10B ADM5 MIR5088 SCAF1 KLHL41 BBS5 FASTKD1 IRF3 R3HDM2 STAC3 NOSIP TRPM8
FKRP STRN4 SLC1A5 MIR4751 ATF5 PTGIR DACT3 GNG8 DACT3-AS1 WDR35 AP2A1 MIR5087 KLK15 SIGLEC6 SIGLEC12 CPT1C STK39 LINC01530 CNTN1 PRMT1 ZNF766 MIR643 ZNF480 CFAP210 PHOSPHO2
PPIG CERS6-AS1 BCL2L12 PRKD2 MIR320E FCGRT TTC21B-AS1 LOC100506124 TTC21B SCN1A NOP53 SNORD23 TBC1D17 AKT1S1 MIR4750 NUP62 TSKS DHRS9 THADA HAS1 FPR1 ZNF175 ZNF610 RPL23AP7 SPC25
NOSTRIN RCN3 LOC285074 PPP2R1A KIR3DL1 ZNF836 MIOX ADM2 SBF1 LMF2 G6PC2 NCAPH2 SCN9A ARSA SIGLEC5 ZNF880 ZNF528 ZNF611 ZNF600 ZNF83 SCN3A FPR2 PPP6R2 LRRTM4 ZNF137P
ZNF701 GRB14 KLHL23 PHOSPHO2-KLHL23 E2F7 GALNT3 ABCB11 CSRNP3 KCNJ13 IL4I1 SHANK3 SCO2 MGAT4C LRP2 ZNF534 SLC38A11 LINC00331 NRXN1 CPT1B CHKB-CPT1B SNORA70F SSB METTL5 CSRP2 ZDHHC17
TYMP ZNF577 GIGYF2 BIRC8 FAM90A27P OBI1 FPR3 ZNF320 CHKB-DT CHKB SYCE3 KLHDC7B ZNF808 CTTNBP2NL SULT2B1 MAPK8IP2 HYDIN LINC01124 SP5 BBS10 OSBPL8 ZNF160 UBR3 NDFIP2-AS1 SCN2A
ARHGAP9 ZNF613 RBM26-AS1 SPTBN1 ZNF845 VN1R4 ZNF765 VN1R2 ZNF677 ZNF525 RBM26 ZNF578 ZNF616 ZNF816 ZNF667-AS1 ZNF471 ZNF749 ZNF17 VN1R1

Low copy number (735):
OBI1-AS1, METTL24, FAM41C, GRIP1, LINC01128, LINC00115, MIR5007, RLN1, POTEM, MIR1297, LINC00558, PRR20D, PRR20B, PRR20A, PRR20E, PRR20C, PCDH17, OR4M1, OR4K1, OR4K2, LINC00442, RNU6-64P, AK3, OR11H2, OLFM4,
OR4Q3, LOC100288069, RNU6-71P, MOGAT1, TPTE2, PSPC1, CLYBL, CCDC30, ZNF219, RNASE7, RNASE8, ARHGEF40, SLC39A2, NDRG2, TPPP2, APEX1, OSGEP, PIP4P1, KLHL33, RNASE2, RNASE10, PNP, OR4K17, OR11H4, OR4N5,
RPPH1, TTC5, SNORD126, CCNB1IP1, TEP1, RNASE12, OR11H6, OR11G2, OR4K13, OR4K14, OR4K15, RNASE3, OR4K5, PLPPR1, EDDM3A, EDDM3B, RNASE6, RNASE1, OR6S1, ERICH6B, SIM1, MPHOSPH8, RNASE11, ATG5, METTL17,
RNASE9, PGM5P2, RNASE2CP, POPDC3, LIN28B-AS1, PEX3, ADAT2, FUCA2, UGT2A2, HYMAI, SF3B5, GJB2, LINC00421, UGT2A1, SMPDL3A, FABP7, CLVS2, RNF217-AS1, NT5E, SNHG5, SNORD50B, SNORD50A, SYNCRIP, C6orf58, RSPO3,
KIAA0408, MTCL3, RNF146, HEY2, HDDC2, LOC643623, POU3F2, LOC285740, PRDM13, CCNC, HINT3, LTV1, TRMT11, VTA1, MTRES1, ANKRD20A9P, CENPW, TREX2, PRDM1, ELOVL4, BCL2L13, LCA5, RXFP2, ZMYM2, PAN3-AS1,
POPDC1-AS1, LIN28B, HACE1, GJA1, COQ3, PNISR, ZC2HC1B, HTR1E, PUDP, ZMYM5, RNU6-52P, SERINC1, SNX14, RNF217, LINC01277, RNASE4, ANG, ECHDC1, FBXL4, STX7, MCHR2-AS1, TSTD3P, MCHR2, NDUFAF4, TAAR5,
TAAR3P, SNORA33, SNORD100, RPS12, SLC18B1, SNORD101, LINC00326, ADGRG6, TAAR8, TAAR6, MIR3662, VNN3P, VNN2, TCF21, LINC01312, QRSL1, MTFR2, BCLAF1, CRYBG1, MIR3668, NHSL1-AS1, CCDC28A, LOC100132735, MIR2113, CITED2,
PARP2, ATG16L1, HTR1B, RARS2, SLC35A1, AKIRIN2, SPACA1, LINC01590, CGA, GJB7, MIR3692, LOC645434, IRAK1BP1, USP45, ORC3, STX11, GJA3, PLAGL1, ABCG1, CNR1, TUBA3C, ANKRD26P3, HSF2, MYCT1, RAB32,
FBXO5, MTRF1L, VIP, KATNBL1P6, MMS22L, MIR4643, DCPH1, RMND1, ZBTB2, PAN3, MIR4499, AKAP12, ULBP3, RAET1G, RAET1K, ULBP2, RAET1E, ULBP1, LRP11, MANEA, SERAC1, LINC01010, GTF2H5, TAAR1, TAAR2,
TAAR9, ALDH8A1, VNN1, RTN4IP1, BEND3, SLC35D3, SLC2A12, HMGA1P7, IL22RA2, OLIG3, TMEM244, ARHGAP18, SLC10A2, LOC100130476, LOC100507462, PBOV1, REPS1, ABRACL, RNASE13, OR4L1, PHACTR2, SMIM8, MIR4466, TFB1M, CLDN20,
MAS1, NOX3, TTK, PHIP, GJA10, PNRC1, PM20D2, SRSF12, GABRR1, CASP8AP2, LYRM2, MDN1, IYD, FAXC, EPM2A, LOC153910, RRAGD, GPR6, ICE2, SNX9, SEC63, LOC100128176, NUP43, PPIL4, TPBG,
IBTK, GALNT13, RAET1L, RAET1E-AS1, FHL5, UFL1, RIPPLY2, CYB5R4, PFN1P2, LOC653513, SYNJ2-IT1, NBPF9, NHEG1, PDSS2, MYB, PCCA-AS1, PERP, TNFAIP3, GJB6, AHI1-DT, HEBP2, MIR3145, ECT2L, AIRN, LOC729603,
HECA, CFAP206, TMEM242, TCP1, SNORA20, PNLDC1, SNORA29, MRPL18, ACAT2, LOC100129518, SMLR1, ZNF292, LINC01013, MIR4464, UBE2J1, SCFD2, RNGTT, TUBE1, CCN6, FAM229B, RFPL4B, DDO, SLC22A16, AMD1, RPF2,
GTF3C6, SLC60A2, TRAF3IP2-AS1, TRAF3IP2, FBXO30, LOC285762, GNG12-AS1, WLS, CNKSR3, TPD52L1, LOC100287632, RGS17, CDC40, ADGB, BRD7P3, VGLL2, PLN, RFX6, NUS1, THEMIS, ZBTB24, SMPD2, CD164, MICAL1, PPIL6,
NR2E1, OSTM1, CEP57L1, SESN1, TENT5A, KATNA1, SUMO4, ZC3H12D, GINM1, PCMT1, GPR63, CCN2, OR2A4, CTAGE9, ARG1, ENPP1, LINC01621, PRSS35, RWDD2A, PGM3, MRAP2, TBC1D32, ASF1A, MIR3918, DYNLT1,
PDE7B, SYTL3, TBPL1, IL20RA, OSTCP1, TMTC4, SOX21, GPR180, AHI1, ARFGEF3, WTAP, STXBP5, LPAL2, TIAM2, EPHA7, SLC22A3, POPDC1, LINC00222, MAP3K7, ZIC2, ZIC5, ASCC3, HBS1L, LAMA4, GSTM2P1,
SLC16A10, LOC100422737, CDK19, REV3L, LOC100507557, SLC22A1, HIVEP2, ANKRD6, COL10A1, GPRC6A, ZUP1, KPNA5, FAM162B, RSPH4A, NT5DC1, CCDC162P, TSPYL4, SNX3, CALHM6, CALHM5, ARMC2, TAB2, MED23, CCDC170, ENPP3,
SNAP91, TMEM181, CEP162, FUT9, SYNJ2, HS3ST5, MCM9, OR4N2, PEX7, EZR, TAGAP, SAMD3, DOP1A, IGF2R, PALLD, C6orf163, CRYL1, SOD2, AGPAT4-IT1, PLG, TSG1, BCKDHB, MIR548B, GRM1, RWDD1,
TPI1P3, TSPYL1, FRK, CALHM4, AGPAT4, ESD, ME1, UBE3D, SH3BGRL2, RSPH3, UST, NHSL1, FIG4, AK9, SLC22A2, AKAP7, MAN1A1, SCAF8, SAMD5, FLT1, MAP3K4, MICAL2, FOXO3, FAM184A, L3MBTL3,
GOPC, DCBLD1, TRAPPC3L, MIR4465, PLEKHG1, MIR20A, MIR92A1, MIR17, MIR19A, MIR19B1, MIR17HG, MIR18A, ESR1, MARCKS, MROCKI, HDAC2, FNDC1, IFNGR1, OPRM1, HAUS7, FYN, LINC02901, RAP2A, EPB41L2, AFG1L,
OXGR1, LINC00359, AIG1, LOC440040, IPO5, DNAJC3, LINC00379, MAP3K5, LINC00410, GGACT, GPC5-AS1, SUGT1, HNRNPA1L2, TBP, PDCD2, PSMB1, MBNL2, WASF1, ALG11, UTP14C, MRPS31P5, NEK3, NEK5, CCDC70, DHRS12,
MIR4703, DLEU7-AS1, RNASEH2B-AS1, SHPRH, HTR2A, LINC00602, PCCA, CAHM, LRCH1, KLHL32, FRY, LOC154449, MIR4644, DLL1, TULP4, FAM120B, IPCEF1, DDX3Y, THSD1, MIR4306, DSE, CNMD, MIR759, PCDH8, LATS1,
MIR622, VPS36, CKAP2, UFM1, TBXT, BACH2, WDFY2, PKIB, RNASEH2B, LINC00366, PPP1R14C, PRR18, SFT2D1, MPC1, LOC100289495, MIR1913, C6orf120, DYNLT2, PHF10, ERMARD, UTRN, DZIP1, DKFZp451B082, SLC35F1, CTAGE10P,
PROSER1, STOML3, MIR3613, KCNRG, TRIM13, SPRYD7, MIR16-1, MLNR, FKSG29, MIR623, UGGT2, THBS2, MIR3939, FAM124A, SERPINE3, RNF113B, MIR5693, ATP7B, EYA4, PACRG-AS1, RPS6KA2-IT1, LINC00242, ITM2B, EBPL, ARL11,
DACT2, LAMA2, DLEU7, LPA, MIR15A, GPR31, PHF11, SETDB2, RNASET2, CDADC1, UBAC2-AS1, LINC00559, GABRR2, TM9SF2, MIR3170, INTS6, PREP, MAP7, SLC15A1, C6orf118, LINC00473, KPNA3, ST13P4, DLEU2, DLEU1,
MICOS10P1, N4BP2L2-IT2, GPR183, GPR18, TAF4, CEP43, SORCS3, ARID1B, TMEM272, SOBP, AFDN-DT, PLCB1, TCP10L3, AFDN, RLN2, LINC00574, ROS1, HGC6.3, UBAC2, N4BP2L2, ZDHHC14, LINC00571, HS6ST3, CEP85L, TCP10L2,
ENOX1, SCML4, LINC02880, CYSLTR2, TMEM200A, FNDC3A, STK24, NCKAP5, DNAH7, SLITRK6, KIF25, HHAT, DOCK9, RCBTB1, FTO, SLITRK1, FGF7P6, TRPC4, RB1-DT, LINC00462, LINC00351, TTLL2, WDR27, PDE10A, CCR6,
FRMD1, TXLNB, PDS5B, LINC00550, STXBP5-AS1, GATA5, PTPRK, TRDN, FRMPD4, TEKT4, LOC442028, CAB39L, MAL, ITGBL1, RNU6-69P, KCNIP3, PROM2, SASH1, GUCY1B2, NBEA, QKI, ZNF2, ZNF514, MRPS5, SGK1,
TRIM43B, NALCN-AS1, OR7E156P, FOXD4, TRIM43, LOC642929, FAHD2A, UNC93A, STARD7, SNRNP200, CIAO1, STARD7-AS1, TMEM127, ITPRIPL1, DUSP2, ASTL, ADRA2B, GPAT2, FAHD2CP, AQP7P3, LINC01558, ARID5A, NEURL3, FREM2, NCAPH,
MTHFD1L, RCBTB2, MIR3127, CNNM4, CNNM3, ANKRD23, ANKRD39, LMAN2L, FER1L5, KANSL3
